Set: GOBP_REGULATION_OF_IMMUNE_SYSTEM_PROCESS
Species: Mus musculus
Database: MSigDB 2026.2.Mm, GO biological process
Description: regulation of immune system process
Exact source: GO:0002682

Members (1759):
4930438A08Rik, 5730507C01Rik, 6030468B19Rik, A2m, Aars2, Abcb10, Abhd17a, Abhd8, Abl1, Abl2, Abr, Acin1, Acod1, Actb, Actl6a, Actl6b, Acvr1b, Acvr2a, Ada, Adam10, Adam17, Adam8, Adar, Adcy7, Adcyap1,
Adgrf5, Adipoq, Adk, Adora1, Adora2a, Adora2b, Adora3, Adrm1, Adtrp, Ager, Ahr, AI182371, Aif1, Aim2, Aire, Akirin1, Akirin2, Akt1, Alox15, Alpk1, Ambra1, Angpt1, Ankrd17, Ankrd54, Ano6,
Anxa1, Aoc3, Ap1g1, Ap3b1, Ap3d1, Apc, Apcs, Aplf, Apoa1, Apoa2, Apod, Apoe, App, Appl1, Appl2, Aqp3, Arf6, Arg1, Arg2, Arid1a, Arid2, Arid5a, Armh3, Arpp21, Arrb2,
Ascl2, Asxl2, Atad5, Atat1, Atg12, Atg5, Atg7, Atm, Atp11c, Aurkb, Axl, Azgp1, B2m, Bad, Bag6, Banf1, Bank1, Bax, Bcar1, Bcl10, Bcl2, Bcl2a1d, Bcl6, Bcl6b, Bcr,
Bdkrb1, Becn1, Bid, Blk, Blm, Blnk, Bloc1s3, Bloc1s6, Blvra, Bmi1, Bmp4, Bmx, Bpi, Bpifb1, Braf, Brcc3, Brcc3dc, Brd1, Brd2, Brd4, Brd7, Brpf3, Bst1, Bst2, Btk,
Btla, Btn1a1, Btn2a2, Btnl1, Btnl10, Btnl12, Btnl2, Btnl4, Btnl6, Btnl9, Btrc, C1qa, C1qb, C1qbp, C1qc, C1qtnf4, C1ra, C1rb, C1s1, C1s2, C2, C3, C3ar1, C4a, C4b,
C4bp, C5ar1, C5ar2, C6, C7, C8a, C8b, C8g, C9, C9orf72, Cacnb3, Cacnb4, Cactin, Cadm1, Calca, Calhm2, Calhm6, Calr, Camk1d, Camp, Capn1, Car2, Card10, Card11, Card14,
Card9, Carmil2, Cartpt, Casp1, Casp3, Casp4, Casp6, Casp8, Casr, Cav1, Cbfb, Cbl, Cblb, Ccdc134, Ccdc88b, Ccdc92, Ccl1, Ccl12, Ccl19, Ccl2, Ccl20, Ccl21a, Ccl21b, Ccl24, Ccl25,
Ccl27a, Ccl28, Ccl3, Ccl5, Ccl7, Ccl9, Ccn3, Ccr1, Ccr1l1, Ccr2, Ccr6, Ccr7, Cd101, Cd14, Cd160, Cd177, Cd19, Cd1d1, Cd200, Cd200l1, Cd200l2, Cd200r1, Cd200r2, Cd200r3, Cd200r4,
Cd209a, Cd209c, Cd209e, Cd22, Cd226, Cd244a, Cd247, Cd24a, Cd27, Cd274, Cd276, Cd28, Cd2ap, Cd300a, Cd300c, Cd300c2, Cd300e, Cd300lb, Cd300ld, Cd300ld2, Cd300ld3, Cd300lf, Cd320, Cd36, Cd37,
Cd38, Cd3d, Cd3e, Cd3g, Cd4, Cd40, Cd40lg, Cd44, Cd46, Cd47, Cd5, Cd53, Cd55, Cd55b, Cd59a, Cd59b, Cd5l, Cd6, Cd68, Cd69, Cd7, Cd72, Cd74, Cd79a, Cd79b,
Cd80, Cd81, Cd83, Cd84, Cd86, Cd8a, Cd8b1, Cd9, Cd96, Cd99l2, Cdc37, Cdc73, Cdk6, Cdkn1a, Cdkn2a, Ceacam1, Ceacam10, Ceacam2, Ceacam20, Cebpa, Cebpb, Cep63, Cfb, Cfd, Cfh,
Cfhr2, Cfhr4, Cfi, Cfp, Cftr, Cgas, Chrnb2, Chst2, Chst4, Chuk, Cib1, Clcf1, Cldn18, Clec12a, Clec12b, Clec2d, Clec2e, Clec2f, Clec2g, Clec2h, Clec2i, Clec4b2, Clec4d, Clec4e, Clec4g,
Clec4n, Clec7a, Clnk, Clpb, Clptm1, Clu, Cmklr1, Cmtm3, Cmtm7, Cnot4, Cnot7, Cnr1, Cnr2, Col3a1, Colec10, Colec11, Coro1a, Coro1c, Cpt1a, Cptp, Cr1l, Cr2, Creb1, Creb3, Crhr1,
Crk, Crkl, Crlf2, Crp, Crtam, Csf1, Csf1r, Csf3, Csf3r, Csk, Csnk1a1, Cst7, Ctla2a, Ctla4, Ctnnb1, Ctnnbip1, Ctr9, Ctsc, Ctsg, Ctsh, Ctss, Cuedc2, Cul4a, Cul5, Cx3cl1,
Cx3cr1, Cxcl10, Cxcl12, Cxcl13, Cxcl14, Cxcl17, Cxcl5, Cxcr2, Cxcr3, Cyba, Cyld, Cyp19a1, Cyp26b1, Cyrib, D6Wsu163e, Dab2ip, Dapk2, Dapl1, Dcaf15, Dcst1, Dcstamp, Ddrgk1, Ddx1, Ddx21, Ddx39a,
Ddx3x, Ddx41, Ddx56, Ddx60, Defb25, Dennd1b, Dgkz, Dhps, Dhx33, Dhx35, Dhx36, Dhx58, Dhx9, Dicer1, Dlg1, Dlg5, Dlk1, Dll1, Dnaja3, Dnajb9, Dnase1, Dnase1l3, Dnase2a, Dnm1l, Dock8,
Dpp4, Dpp8, Dpp9, Drd2, Drosha, Dsg4, Dtx1, Dtx4, Dusp1, Dusp10, Dusp22, Dusp3, Duxbl1, Dysf, Ebi3, Ecm1, Ecsit, Edn1, Edn2, Edn3, Ednra, Eeig1, Efnb1, Efnb2, Efnb3,
Egfr, Egr3, Eif2ak2, Eif2ak4, Eif2b1, Eif2b2, Eif2b3, Eif2b4, Eif2b5, Eif4e2, Eif6, Elane, Elf1, Elp6, Emilin1, Enpp3, Entpd7, Ep300, Epg5, Ephb2, Ephb4, Ephb6, Epo, Erbb2, Erbin,
Ereg, Erfe, Ermap, Esr1, Esrra, Ets1, Evi2b, Evpl, Exosc3, Exosc6, Ezr, F2rl1, F7, Fadd, Fam118b, Fam120a, Fam210b, Fam3a, Fam3d, Fam76b, Fanca, Fancd2, Fas, Faxdc2, Fbn1,
Fbxl2, Fbxo38, Fbxo7, Fbxw7, Fcer1a, Fcer1g, Fcer2a, Fcgr1, Fcgr2b, Fcgr3, Fcgr4, Fcho1, Fcmr, Fcna, Fcnb, Fcrl5, Fcrla, Fcrlb, Fer, Fes, Ffar2, Ffar3, Fgf10, Fgfr3, Fgl1,
Fgl2, Fgr, Flot2, Flt3, Flt3l, Fn1, Fos, Fosl1, Fosl2, Foxf1, Foxj1, Foxn1, Foxo3, Foxp1, Foxp3, Fpr-rs3, Fpr-rs4, Fpr-rs6, Fpr-rs7, Fpr1, Fpr2, Fpr3, Frk, Fshb, Fshr,
Fstl3, Fut4, Fut7, Fut9, Fyb1, Fyb2, Fyn, Fzd5, Gab2, Gabpa, Gal, Galnt2, Gas6, Gata1, Gata2, Gata3, Gata6, Gbp2, Gbp2b, Gbp3, Gbp5, Gbp7, Gcnt1, Gcsam, Gdf15,
Gdi1, Gfer, Gfi1, Gfi1b, Ggt1, Gigyf2, Gimap3, Gimap5, Gkn2, Gli3, Glmn, Glul, Gm12610, Gm42742, Gm6377, Gnas, Gnrh1, Gp1ba, Gp6, Gpam, Gpatch3, Gper1, Gpi1, Gpld1, Gpnmb,
Gpr108, Gpr137, Gpr137b, Gpr15lg, Gpr17, Gpr171, Gpr18, Gpr183, Gpr31b, Gpr33, Gpr55, Gpr65, Gpr68, Gps2, Gpsm3, Gpx1, Gpx2, Gramd4, Grb2, Grem1, Grn, Gsdmd, Gsdme, Gsk3b, Gusb,
Gzmb, Gzmc, Gzmk, H2-Aa, H2-Ab1, H2-D1, H2-DMa, H2-DMb1, H2-DMb2, H2-Ea, H2-Eb1, H2-K1, H2-M1, H2-M10.1, H2-M11, H2-M2, H2-M3, H2-M9, H2-Oa, H2-Ob, H2-Q10, H2-Q6, H2-Q7, H2-T23, H2-T24,
H2-T3, H60b, H60c, Hamp, Havcr1, Havcr2, Hax1, Hc, Hcar2, Hcfc2, Hcls1, Hcst, Hdac6, Herc6, Hes1, Hexim1, Hfe, Hif1a, Hk1, Hlx, Hmces, Hmgb1, Hmgb2, Hmgb3, Hmox1,
Hoxa5, Hoxa7, Hoxa9, Hoxb8, Hps1, Hpx, Hras, Hrg, Hsf1, Hsp90aa1, Hsp90b1, Hspa1a, Hspa1b, Hspa4, Hspa4l, Hspa8, Hspa9, Hspb1, Hspd1, Hsph1, Htr2a, Icam1, Icos, Icosl, Id2,
Ido1, Ifi203, Ifi204, Ifi205, Ifi206, Ifi207, Ifi208, Ifi209, Ifi211, Ifi213, Ifi214, Ifi35, Ifih1, Ifnb1, Ifng, Ifnl2, Ifnl3, Igf1, Igf2, Igfbp2, Igha, Ighd, Ighe, Ighg1, Ighg2b,
Ighg2c, Ighg3, Ighm, Igtp, Ihh, Ikbip, Ikbke, Ikbkg, Ikzf1, Ikzf3, Il10, Il12a, Il12b, Il12rb1, Il12rb2, Il13, Il13ra2, Il15, Il15ra, Il17a, Il17d, Il17f, Il18, Il18r1, Il18rap,
Il1a, Il1b, Il1r1, Il1rl1, Il1rl2, Il2, Il20, Il20rb, Il21, Il23a, Il23r, Il27, Il27ra, Il2ra, Il2rg, Il3, Il33, Il34, Il36b, Il4, Il4i1, Il4ra, Il5, Il6, Il6st,
Il7, Il7r, Ildr2, Inava, Ing5, Inhba, Inpp4b, Inpp5d, Inppl1, Ins1, Ins2, Ipo5, Irak1, Irak2, Irak3, Irak4, Irf1, Irf2, Irf3, Irf4, Irf5, Irf7, Irgm1, Irgm2, Irs2,
Isg15, Itch, Itga2, Itga2b, Itga4, Itgal, Itgam, Itgb2, Itgb2l, Itgb3, Itk, Itpkb, Itpripl1, Ivl, Jag1, Jak2, Jak3, Jam2, Jam3, Jun, Jund, Kars1, Kat2a, Kat5, Kat6a,
Kat6b, Kat7, Kcnj8, Kcnk13, Kcnk18, Kcnk6, Kcnn4, Kdm1a, Khdrbs1, Kir3dl1, Kit, Kitl, Klf10, Klf13, Klhl22, Klhl25, Klhl6, Klk7, Klrb1, Klrb1a, Klrb1b, Klrb1c, Klrb1f, Klrc1, Klrc2,
Klrc3, Klrd1, Klre1, Klri1, Klri2, Klrk1, Kmt5b, Kmt5c, Krt1, L3mbtl1, Lacc1, Lag3, Lair1, Lamp1, Lamp2, Lao1, Laptm5, Lat, Lat2, Lats1, Lats2, Lax1, Lbp, Lck, Lcp2,
Ldb1, Ldlr, Lef1, Leo1, Lep, Letmd1, Lgals1, Lgals3, Lgals8, Lgals9, Lgmn, Lgr4, Lif, Lilra5, Lilra6, Lilrb4a, Lilrb4b, Lime1, Lipa, Lmo1, Lmo2, Lox, Loxl3, Lpxn, Lrch1,
Lrch4, Lrfn5, Lrp8, Lrrc14, Lrrc17, Lrrc19, Lrrc32, Lrrfip2, Lrrk2, Lsm14a, Lst1, Lta, Ltf, Ly96, Lyar, Lyn, Lypd10, Lypd11, Lyplal1, Lyst, Lyve1, Mad1l1, Mad2l2, Madcam1, Mafb,
Malt1, Map2k3, Map2k6, Map3k20, Map3k7, Mapk1, Mapk11, Mapk14, Mapk3, Mapk8, Mapk8ip1, Mapkapk2, Mapkapk3, Marchf5, Marchf7, Mark4, Masp1, Masp2, Matr3, Mavs, Mbl1, Mbl2, Mc5r, Mcoln1, Mcu,
Mcub, Mdk, Meaf6, Med1, Med23, Mef2c, Mefv, Meis1, Meis2, Mertk, Mettl3, Mfhas1, Mia3, Mif, Milr1, Mir125a, Mir150, Mir181b-1, Mir181b-2, Mir223, Mir301, Mir326, Mitf, Mkrn2, Mlh1,
Mmp12, Mmp14, Mmp2, Mmp28, Mmp8, Mmp9, Mndal, Mog, Mospd2, Mpl, Mpp1, Mr1, Mrgprb2, Ms4a1, Ms4a2, Msh2, Msn, Msr1, Mst1, Mstn, Mtor, Mturn, Mtus1, Muc4, Muc5b,
Mul1, Myb, Myc, Myd88, Mynn, Myo18a, Myo1f, Myo1g, Mysm1, Mzb1, N4bp1, Nagk, Naglu, Nbl1, Ncf1, Nck1, Nck2, Nckap1l, Ncr1, Ndfip1, Nectin2, Nectin4, Nedd9, Nek7, Nek9,
Nf1, Nfam1, Nfatc2, Nfe2l2, Nfkb1, Nfkbia, Nfkbid, Nfkbil1, Nfkbiz, Ninj1, Nkap, Nlrc3, Nlrc4, Nlrc5, Nlrp10, Nlrp1a, Nlrp1b, Nlrp3, Nlrp4a, Nlrp4b, Nlrp4c, Nlrp4e, Nlrp4f, Nlrp6, Nlrx1,
Nme1, Nmi, Nmu, Nmur1, Nod1, Nod2, Nono, Nop53, Nos2, Notch2, Nploc4, Npy, Npy1r, Npy5r, Nr1d1, Nr1h3, Nr1h4, Nr4a3, Nr5a2, Nrarp, Nras, Nsd2, Oas1a, Oas1c, Oas1d,
Oas1e, Oas1f, Oas1h, Oas3, Oasl1, Ocstamp, Ogt, Olfm4, Opa1, Or6a2, Orm1, Orm2, Orm3, Oscar, Otop1, Otud4, Otud5, Otulin, Oxsr1, P2rx4, P2rx7, P2ry12, P4hb, P4htm, Padi2,
Paf1, Pag1, Park7, Parp1, Parp14, Parp3, Parp9, Patz1, Pawr, Paxip1, Pbrm1, Pcbp2, Pcid2, Pck1, Pdcd1, Pdcd1lg2, Pde4b, Pde4d, Pde5a, Pdgfd, Pdpk1, Pecam1, Peli1, Peli2, Peli3,
Pepd, Perp, Pf4, Pgc, Pgf, Pglyrp1, Pglyrp2, Pglyrp3, Pglyrp4, Phb1, Phb2, Phf10, Phf11a, Phlpp1, Phpt1, Pianp, Pias3, Pibf1, Pigr, Pik3ap1, Pik3c3, Pik3cb, Pik3cd, Pik3r1, Pik3r6,
Pikfyve, Pilrb1, Pim1, Pip, Pira12, Pira13, Pira2, Pirb, Pithd1, Pja2, Pkn1, Pkp3, Pla2g10, Pla2g2d, Pla2g2f, Pla2g3, Pla2g4a, Pla2g5, Pla2g7, Plcb1, Plcg1, Plcg2, Plcl2, Pld2, Pld3,
Pld4, Plekha1, Plpp6, Plscr1, Plscr2, Plvap, Pms2, Pnp, Polr3b, Polr3c, Polr3d, Polr3f, Polr3g, Pomc, Pou4f1, Pou4f2, Pparg, Ppargc1b, Ppbp, Ppl, Ppp2ca, Ppp2r3c, Ppp3ca, Ppp3cb, Ppp6c,
Ppt1, Pqbp1, Pram1, Prdm1, Prdm16, Prdx2, Prelid1, Prf1, Prkaa1, Prkar1a, Prkca, Prkcb, Prkce, Prkch, Prkcq, Prkcz, Prkd1, Prkd2, Prkdc, Prlr, Prmt1, Prmt5, Prnp, Prxl2a, Psen1,
Psen2, Psg22, Psma1, Psmb4, Pspc1, Ptafr, Pten, Ptgdr2, Ptger2, Ptger3, Ptger4, Ptgs2os, Ptk2, Ptk2b, Ptn, Ptpn11, Ptpn2, Ptpn22, Ptpn6, Ptprc, Ptprd, Ptpre, Ptprj, Ptprs, Pum1,
Pum2, Pvr, Pvrig, Pycard, Qki, Rab11fip2, Rab13, Rab29, Rab44, Rab7b, Rabgef1, Rac1, Rac2, Raet1d, Raet1e, Rag1, Rag2, Ralb, Ranbp2, Rap1a, Rapgef1, Rara, Rarg, Rarres2, Rasal3,
Rasgrp1, Rasgrp4, Rassf2, Rb1, Rbck1, Rbfox2, Rbm14, Rbm15, Rbm47, Rbp1, Rbp4, Rc3h1, Rc3h2, Rcor1, Reg3g, Rela, Rftn1, Rgcc, Rhbdd3, Rhoa, Rhoh, Rictor, Rif1, Rigi, Rin3,
Riok3, Ripk1, Ripk2, Ripk3, Ripor2, Rnf115, Rnf125, Rnf135, Rnf144a, Rnf170, Rnf185, Rnf220, Rnf31, Rnf34, Rnf39, Rnf41, Rnf7, Ror2, Rora, Rorc, Rps19, Rps3, Rps6ka3, Rptor, Rsad2,
Rtn4, Runx1, Runx3, S100a14, S100a8, S100a9, Sac3d1, Samhd1, Samsn1, Sarm1, Sart1, Sash3, Scgb1a1, Scimp, Scin, Scrib, Sdc4, Sec14l1, Sectm1a, Sectm1b, Sele, Selenok, Selenos, Sell, Selp,
Sema7a, Senp1, Serpinb1a, Serpinb9, Serpinb9b, Serpinb9c, Serpinb9d, Serpinb9e, Serpinb9f, Serpinb9g, Serpinb9h, Serpine1, Serping1, Setd1a, Sfn, Sfpq, Sfrp1, Sftpd, Sh2b2, Sh2b3, Sh2d1a, Sh2d1b1, Sh2d1b2, Sh3kbp1, Sh3rf1,
Shb, Shc1, Shh, Shld1, Shld2, Shld3, Shpk, Siae, Siglec15, Siglecg, Siglech, Sin3a, Sirpa, Sirpb1a, Sirpb1b, Sirt1, Sirt2, Sit1, Siva1, Skap1, Skic8, Skint1, Skint10, Skint11, Skint2,
Skint3, Skint4, Skint5, Skint6, Skint7, Skint8, Skint9, Sla2, Slamf1, Slamf6, Slamf7, Slamf8, Slc11a1, Slc15a2, Slc15a3, Slc15a4, Slc19a1, Slc22a13, Slc39a10, Slc39a6, Slc46a2, Slc4a1, Slc4a2, Slc7a1, Slc7a11,
Slc7a2, Slc8b1, Slc9b2, Slfn1, Slit2, Smad3, Smad6, Smad7, Smap1, Smarca2, Smarca4, Smarcb1, Smarcc1, Smarcc2, Smarcd1, Smarcd2, Smarcd3, Smarce1, Smcr8, Smim30, Smpd3, Smpdl3a, Smpdl3b, Smurf1, Smurf2,
Snca, Snx4, Socs1, Socs5, Socs6, Sos1, Sos2, Sox11, Sox12, Sox13, Sox4, Sox9, Sphk1, Sphk2, Spi1, Spn, Spns2, Spon2, Sppl2a, Sppl2b, Sppl3, Spsb3, Spta1, Sqstm1, Src,
Srebf1, St3gal4, Stac2, Stap1, Stat1, Stat2, Stat3, Stat5a, Stat5b, Stat6, Steep1, Sting1, Stk10, Stk11, Stk39, Stmp1, Stoml2, Stx4a, Stx7, Stxbp1, Stxbp2, Supt6, Susd4, Sva, Sval2,
Swap70, Syk, Syt11, Syvn1, Tab1, Tac1, Tacr1, Tafa3, Tal1, Taok3, Tap1, Tap2, Tapbpl, Tarbp2, Tarm1, Tasl, Tax1bp1, Tbc1d10c, Tbk1, Tbx21, Tcf3, Tcf7, Tcim, Tcta, Tec,
Tek, Tesc, Tespa1, Tfe3, Tff2, Tfrc, Tgfb1, Tgfb2, Tgfb3, Tgfbr2, Thbs1, Thbs4, Themis, Themis2, Themis3, Thoc5, Thpo, Thy1, Ticam1, Ticam2, Tifa, Tifab, Tigit, Timd2, Timd5,
Timd6, Tirap, Tjp2, Tkfc, Tlr1, Tlr11, Tlr12, Tlr13, Tlr2, Tlr3, Tlr4, Tlr5, Tlr6, Tlr7, Tlr8, Tlr9, Tm4sf19, Tmbim6, Tmem102, Tmem126a, Tmem131l, Tmem176a, Tmem176b, Tmem178, Tmem64,
Tnf, Tnfaip3, Tnfaip6, Tnfaip8l2, Tnfrsf11a, Tnfrsf11b, Tnfrsf13b, Tnfrsf13c, Tnfrsf14, Tnfrsf18, Tnfrsf1b, Tnfrsf21, Tnfrsf4, Tnfsf11, Tnfsf13, Tnfsf13b, Tnfsf14, Tnfsf18, Tnfsf4, Tnfsf9, Tnip1, Tnip2, Tnip3, Tob2, Tomm70a,
Tox, Traf2, Traf3, Traf3ip3, Traf6, Trafd1, Trat1, Trem1, Trem2, Trem3, Treml4, Trex1, Trib1, Tril, Trim10, Trim11, Trim12c, Trim15, Trim21, Trim25, Trim3, Trim30a, Trim30c, Trim30d, Trim31,
Trim32, Trim41, Trim5, Trim56, Trim6, Trim62, Trim65, Trim69, Trp53, Trp53bp1, Trpm4, Trpv4, Tsc22d1, Tsc22d3, Tslp, Tspan32, Tspan6, Ttbk1, Ttll12, Twist2, Twsg1, Txk, Tyk2, Tyro3, Tyrobp,
Ubash3a, Ubash3b, Ube2k, Ube2n, Ubqln1, Ubr2, Ufd1, Ufl1, Ulbp1, Unc13d, Unc93b1, Usp12, Usp15, Usp17le, Usp18, Usp27x, Usp29, Usp38, Usp46, Usp5, Usp50, Usp9x, Vamp8, Vav1, Vav2,
Vav3, Vcam1, Vegfa, Vegfb, Vegfc, Vegfd, Vnn1, Vpreb3, Vsig4, Vsir, Vtcn1, Was, Washc1, Washc4, Wasl, Wdfy1, Wdr41, Wnk1, Wnt3a, Wnt5a, Xbp1, Xcl1, Xiap, Xpnpep1, Xrcc5,
Xrcc6, Ypel4, Ythdf1, Ythdf2, Ythdf3, Ywhae, Ywhag, Ywhaz, Zap70, Zbp1, Zbtb1, Zbtb12, Zbtb14, Zbtb20, Zbtb24, Zbtb25, Zbtb32, Zbtb33, Zbtb34, Zbtb45, Zbtb46, Zbtb49, Zbtb6, Zbtb7a, Zbtb7b,
Zc3h12a, Zc3h12d, Zc3h8, Zc3hav1, Zcchc3, Zdhhc1, Zdhhc12, Zdhhc18, Zdhhc3, Zdhhc4, Zdhhc5, Zdhhc9, Zeb1, Zfp1006, Zfp131, Zfp3, Zfp335, Zfp35, Zfp36, Zfp36l1, Zfp36l2, Zfp580, Zfp608, Zfp609, Zfp683,
Zfpm1, Zmiz1, Znfx1, Znhit1, Znrf1, Znrf4, Zp3, Zp3r, Zpbp2
